Organism: Gallus gallus
Source: miEAA, GO Annotations indirect mature

microRNAs (2):
gga-miR-23b-5p, gga-miR-199-5p

microRNA set: microtubule-based transport (GO:0099111)
